Disease: pigmented paravenous chorioretinal atrophy
Species: Rattus norvegicus
Database: Rat Genome Database disease ontology annotations
Description: An eye disease characterized by the presence of bone corpuscle pigmentation in a paravenous distribution in the ocular fundus that has material basis in heterozygous mutation in the CRB1 gene on chromosome 1q31.3.
Identifier: DOID:0111541
Synonyms: PIGMENTED PARAVENOUS RETINOCHOROIDAL ATROPHY; PPCRA; PPRCA
Parent terms: is a autosomal dominant disease; is a retinal degeneration; is a Hereditary Eye Diseases
Evidence codes: ISO sequence orthology

Genes annotated directly (1):
- Crb1 (crumbs cell polarity complex component 1): ISO from CTD; ISO from OMIM; ISO from ClinVar PMID:10508521; 1 more
